galactitol transmembrane transport
Escherichia coli K-12, Gene Ontology annotations

The directed movement of galactitol across a membrane. Galactitol is the hexitol derived by the reduction of the aldehyde group of either D- or L-galactose.

Identifier: GO:0015796
Parent terms: is a polyol transmembrane transport; is a carbohydrate transmembrane transport
Aspect: biological process
Evidence codes: IDA direct assay; IEA electronic annotation; NAS non-traceable author statement

Genes annotated directly (3):
- gatB (galactitol-specific PTS enzyme IIB component): acts upstream of or within, IDA PMID:8955298 | involved in, NAS PMID:1100608
- gatA (galactitol-specific PTS enzyme IIA component): acts upstream of or within, IDA PMID:8955298 | involved in, NAS PMID:1100608
- sgcC (putative PTS enzyme IIC component SgcC): involved in, IEA

Complexes and other annotated entities (1):
- Galactitol-specific enzyme II complex: involved in, NAS PMID:1100608
